Gene list: regulation of synaptic vesicle exocytosis
Species: Homo sapiens
Database: Harmonizome dataset SynGO Synaptic Gene Annotations
Description: Any process that modulates the frequency, rate or extent of synaptic vesicle exocytosis. (Gene Ontology, GO_2000300)
Set type: biological term
Association: gene-biological terms associations from curated gene annotations
Measurement: association by literature curation

Genes (37):
- DTNBP1 (dystrobrevin binding protein 1)
- DVL1 (dishevelled segment polarity protein 1)
- PRKCB (protein kinase C beta)
- NCS1 (neuronal calcium sensor 1)
- KCNH1 (potassium voltage-gated channel subfamily H member 1)
- STXBP5 (syntaxin binding protein 5)
- NPY1R (neuropeptide Y receptor Y1)
- PRKCG (protein kinase C gamma)
- CSPG5 (chondroitin sulfate proteoglycan 5)
- HTR1D (5-hydroxytryptamine receptor 1D)
- CACNB4 (calcium voltage-gated channel auxiliary subunit beta 4)
- HTR1B (5-hydroxytryptamine receptor 1B)
- STXBP5L (syntaxin binding protein 5L)
- PRKCA (protein kinase C alpha)
- FBXO45 (F-box protein 45)
- SNAPIN (SNAP associated protein)
- FBXL20 (F-box and leucine rich repeat protein 20)
- P2RY2 (purinergic receptor P2Y2)
- SNAP29 (synaptosome associated protein 29)
- TPRG1L (tumor protein p63 regulated 1 like)
- CASK (calcium/calmodulin dependent serine protein kinase)
- SYT7 (synaptotagmin 7)
- CACNA1E (calcium voltage-gated channel subunit alpha1 E)
- VPS18 (VPS18 core subunit of CORVET and HOPS complexes)
- P2RY1 (purinergic receptor P2Y1)
- GIT2 (GIT ArfGAP 2)
- GPR151 (G protein-coupled receptor 151)
- WNT7A (Wnt family member 7A)
- P2RX2 (purinergic receptor P2X 2)
- P2RX1 (purinergic receptor P2X 1)
- SLC4A8 (solute carrier family 4 member 8)
- SV2B (synaptic vesicle glycoprotein 2B)
- SV2C (synaptic vesicle glycoprotein 2C)
- P2RY4 (pyrimidinergic receptor P2Y4)
- NPY (neuropeptide Y)
- GIT1 (GIT ArfGAP 1)
- PPFIA2 (PPFI scaffold protein A2)
